Disease: focal nonepidermolytic palmoplantar keratoderma 1
Species: Danio rerio
Database: Alliance of Genome Resources disease annotations
Description: A focal nonepidermolytic palmoplantar keratoderma that has material basis in heterozygous mutation in the KRT16 gene on chromosome 17q21.2.
Identifier: DOID:0111709
Synonyms: FNEPPK1; PPKFNE
Parent terms: is a autosomal dominant disease; is a focal nonepidermolytic palmoplantar keratoderma
Evidence codes: IEA electronic annotation

Associated genes (7):
- cyt1l (type I cytokeratin, enveloping layer, like): implicated via orthology, IEA based on KRT16 (Hsa)
- cyt1 (type I cytokeratin, enveloping layer): implicated via orthology, IEA based on KRT16 (Hsa)
- krt91 (keratin 91): implicated via orthology, IEA based on KRT16 (Hsa)
- krt96 (keratin 96): implicated via orthology, IEA based on KRT16 (Hsa)
- krt17 (keratin 17): implicated via orthology, IEA based on KRT16 (Hsa)
- krt97 (keratin 97): implicated via orthology, IEA based on KRT16 (Hsa)
- krt92 (keratin 92): implicated via orthology, IEA based on KRT16 (Hsa)
